# mir-126

Organism: Mus musculus
Source: miEAA, miRBase Family precursor

microRNAs (2):
- mmu-mir-126a
- mmu-mir-126b
